# Congenital central hypoventilation syndrome

Organism: Homo sapiens
Source: Enrichr library Rare Diseases AutoRIF ARCHS4 Predictions
Set type: genes associated with a disease
Resource: https://amp.pharm.mssm.edu/geneshot/

Genes (200):
ABL1, ACAP3, ACIN1, ADD1, AKT1, ANAPC2, ANKRD52, APH1A, ARHGAP35, ARHGEF11, ARHGEF2, ATG2A, ATN1, ATXN2L, ATXN7L3, BAG6, BCAR1, BCL9L, BRD2, BTBD2, CABIN1, CAMTA2, CAPN15, CARM1, CCAR2,
CDC42BPB, CENPB, CEP170B, CHD3, CHERP, CIC, CICP14, CLASRP, CLCN7, CLUH, CNNM3, CNOT3, CPSF1, CSNK1D, CSNK1G2, CUL9, DAB2IP, DCAF15, DNM2, DOK4, DUS1L, DVL3, EEF2, EPN1, ERF,
FAM168B, FAM222A, FAM53B, FBRS, FBRSL1, FBXL19, FURIN, GAK, GATAD2A, GIT1, GNA11, GNB2, GSK3A, GTF3C1, HAND2, HCFC1, HNRNPUL1, HTT, INF2, INPPL1, INTS1, IRF2BP1, KDM2A, KDM5C, KDM6B,
KHSRP, KIF26A, KMT2B, LDB1, LENG8, LZTS2, MAN2C1, MAPK8IP3, MAST2, MAZ, MED25, MEF2D, MGAT4B, MGRN1, MICAL3, MINK1, MLLT1, MLLT6, MLXIP, MOGS, MPRIP, MTA1, MTCL2, MXD4, MYO18A,
NCOR2, NDST1, NEURL4, NOP9, NPLOC4, NUMA1, PACS1, PBX2, PCNX3, PGAP6, PHF2, PHOX2A, PHRF1, PIP5K1C, PKD1, PKD1P1, PLCG1, PLEKHA6, POLR2A, POM121, POM121C, PPP1R12C, PPP1R9B, PPP6R1, PPP6R2,
PRKACA, PRKCSH, PRR12, PRRC2A, PRRC2B, PTPN23, RAB11FIP3, RAB5B, RAI1, RALGDS, REPIN1, RERE, REXO1, RGS5, RNF40, RP11-958N24.1, RPTOR, RUSF1, SBF1, SCAF1, SCRIB, SEC16A, SEPTIN9, SETD1A, SETD1B,
SF1, SF3A2, SGSM2, SH2B1, SH3BP5L, SH3GLB2, SIN3B, SKI, SLC38A10, SLC4A2, SLC6A2, SMG5, SNRNP70, SRCAP, SRRM2, STRN4, SUN2, SUPT6H, SYMPK, SYNGAP1, TAOK2, TBX2, TMEM259, TNK2, TNPO2,
TNRC18, TRAPPC10, TRIM28, TRRAP, TSC2, U2AF2, UBR4, UBTF, ULK1, UPF1, USF2, USP19, WDR81, WDTC1, XAB2, ZC3H7B, ZDHHC8, ZMIZ1, ZMIZ2, ZNF316, ZNF592, ZNF646, ZNF687, ZNF865, ZSWIM8
